OSGEP (Homo sapiens): relations recorded in curated interaction databases

OSGEP interacts with ACTR2 (BioGRID) [PMID 22863883]; ALCAM (BioGRID) [PMID 33961781]; ANO4 (BioGRID) [PMID 33961781]; API5 (BioGRID) [PMID 26344197]; BAG1 (BioGRID) [PMID 22863883]; BAG3 (IntAct) [PMID 32296183]; CALU (BioGRID) [PMID 22863883]; CASTOR2 (BioGRID) [PMID 35831314]; CCDC28B (IntAct/BioGRID) [PMID 27173435, 28514442, 33961781]; CFTR (IntAct) [PMID 31324722]; CIAPIN1 (IntAct/BioGRID) [PMID 21900206]; CKAP5 (BioGRID) [PMID 33961781]; CRIP2 (IntAct/BioGRID) [PMID 21900206]; CUL2 (BioGRID) [PMID 22912744, 35831314]; CYRIB (BioGRID) [PMID 33961781]; CYTH4 (BioGRID) [PMID 33961781]; DBNL (BioGRID) [PMID 33961781]; DIS3 (BioGRID) [PMID 33961781]; DNAJA1 (IntAct/BioGRID) [PMID 17353931]; DPYSL3 (BioGRID) [PMID 33961781]; DYNLRB1 (BioGRID) [PMID 28718761]; EEF2K (BioGRID) [PMID 22863883]; EFL1 (BioGRID) [PMID 22863883]; EHD1 (BioGRID) [PMID 33961781]; ELOB (BioGRID) [PMID 22912744, 35831314].
OSGEP interacts with ELOC (BioGRID) [PMID 22912744, 35831314]; EMCN (BioGRID) [PMID 11418125]; ENAH (BioGRID) [PMID 33961781]; EPHX1 (BioGRID) [PMID 33961781]; ERP44 (BioGRID) [PMID 22863883]; F11R (BioGRID) [PMID 33961781]; FKBP3 (BioGRID) [PMID 33961781]; FTO (BioGRID) [PMID 33961781]; GLRX3 (BioGRID) [PMID 26344197]; GON7 (IntAct/BioGRID) [PMID 22912744, 26186194, 28514442, 31481669, 33961781]; HDGFL2 (BioGRID) [PMID 33961781]; HDLBP (BioGRID) [PMID 33961781]; HNF4A (BIND) [PMID 14988562]; HNRNPF (BioGRID) [PMID 22863883]; HNRNPUL1 (BioGRID) [PMID 22863883]; HPS6 (IntAct/BioGRID) [PMID 21900206]; HSPA5 (BioGRID) [PMID 26344197]; HSPA9 (BioGRID) [PMID 22863883]; HYKK (IntAct/BioGRID) [PMID 26186194, 28514442, 33961781]; IDH2 (BioGRID) [PMID 33961781]; ILF2 (BioGRID) [PMID 26344197]; INS (BioGRID) [PMID 32457219]; IRF6 (BioGRID) [PMID 35831314]; KIFBP (BioGRID) [PMID 22863883]; LAGE3 (IntAct/BioGRID) [PMID 17353931, 22912744, 26186194, 26344197, 28514442, 31481669 and 2 more].
OSGEP interacts with LAMP1 (BioGRID) [PMID 22863883]; LENG1 (IntAct/BioGRID) [PMID 21900206]; LETM1 (BioGRID) [PMID 33961781]; LIN7A (BioGRID) [PMID 33961781]; LMBR1L (BioGRID) [PMID 31073040]; MAP2K1 (BioGRID) [PMID 33961781]; MAP2K2 (BioGRID) [PMID 33961781]; MAX (BIND) [PMID 12808131]; MBIP (IntAct/BioGRID) [PMID 28514442, 33961781]; MTMR10 (BioGRID) [PMID 27432908]; MTMR14 (BioGRID) [PMID 28675297]; NAA10 (BioGRID) [PMID 26344197]; NAA50 (BioGRID) [PMID 33961781]; NAP1L5 (BioGRID) [PMID 24981860]; NDRG1 (BioGRID) [PMID 33961781]; NFYB (BioGRID) [PMID 26344197]; NIF3L1 (BioGRID) [PMID 22863883]; NMRAL1 (BioGRID) [PMID 31796584]; NPEPPS (BioGRID) [PMID 35831314]; NR3C1 (IntAct/BioGRID) [PMID 21900206]; NSUN2 (BioGRID) [PMID 22863883]; NUP43 (IntAct/BioGRID) [PMID 26186194, 28514442, 33961781]; NVL (IntAct/BioGRID) [PMID 21900206]; OTUB1 (IntAct/BioGRID) [PMID 26752685]; P3H1 (BioGRID) [PMID 22863883].
OSGEP interacts with PABPN1 (BioGRID) [PMID 35831314]; PANK4 (BioGRID) [PMID 22863883]; PBK (BioGRID) [PMID 33961781]; PDE4DIP (IntAct/BioGRID) [PMID 21900206]; PIN1 (BioGRID) [PMID 33961781]; PKP4 (IntAct/BioGRID) [PMID 21900206]; PLEKHA4 (BioGRID) [PMID 31091453]; PNPT1 (BioGRID) [PMID 33961781]; POLR1D (BioGRID) [PMID 35271311]; POP7 (IntAct/BioGRID) [PMID 26186194, 28514442, 33961781]; POTEF (BioGRID) [PMID 33961781]; PPM1B (BioGRID) [PMID 33961781]; PPP1R12A (BioGRID) [PMID 22863883, 33961781]; PPP1R7 (BioGRID) [PMID 22863883]; PRAME (BioGRID) [PMID 22912744, 33961781]; QRICH1 (BioGRID) [PMID 33961781]; RAB14 (BioGRID) [PMID 33961781]; RAB5C (IntAct/BioGRID) [PMID 17353931]; RANGAP1 (BioGRID) [PMID 22863883]; RAP1A (BioGRID) [PMID 33961781]; RBM48 (IntAct/BioGRID) [PMID 21900206]; RBX1 (BioGRID) [PMID 35831314]; REX1BD (IntAct/BioGRID) [PMID 21900206]; RHOA (BioGRID) [PMID 33961781]; RPRD1B (BioGRID) [PMID 22863883].
OSGEP interacts with RYK (BioGRID) [PMID 21875946]; SAE1 (BioGRID) [PMID 22863883]; SF3B3 (IntAct/BioGRID) [PMID 21900206]; SHARPIN (BioGRID) [PMID 28775156]; SHC1 (IntAct/BioGRID) [PMID 21900206]; SIL1 (BioGRID) [PMID 35831314]; SMS (BioGRID) [PMID 33961781]; SP110 (IntAct/BioGRID) [PMID 21900206]; SPRED1 (IntAct/BioGRID) [PMID 21900206]; SPRTN (BioGRID) [PMID 33567341]; SRRT (BioGRID) [PMID 33961781]; STK24 (BioGRID) [PMID 33961781]; STK32B (IntAct/BioGRID) [PMID 32707033]; TAF1 (BIND) [PMID 12808131]; TAX1BP1 (BioGRID) [PMID 33545068]; TBC1D23 (BioGRID) [PMID 26344197]; TES (BioGRID) [PMID 22863883]; TKFC (BioGRID) [PMID 33961781]; TNS1 (IntAct/BioGRID) [PMID 21900206]; TOM1L1 (BioGRID) [PMID 22863883]; TOMM34 (BioGRID) [PMID 33961781]; TP53RK (IntAct/BioGRID) [PMID 22863883, 22912744, 23414517, 23455922, 26186194, 28514442 and 3 more]; TPD52L2 (BioGRID) [PMID 22863883]; TPRKB (IntAct/BioGRID) [PMID 22863883, 22912744, 26186194, 28514442, 31481669, 33961781]; TRIM28 (BioGRID) [PMID 29955894].
OSGEP interacts with TRIM67 (BioGRID) [PMID 36215168]; UFM1 (BioGRID) [PMID 22863883]; VCP (BioGRID) [PMID 29540532]; VPS25 (BioGRID) [PMID 22863883]; VPS26B (BioGRID) [PMID 35831314]; VRK1 (BioGRID) [PMID 33961781]; WDFY1 (BioGRID) [PMID 33961781]; WDR82 (IntAct/BioGRID) [PMID 21900206]; WIZ (IntAct/BioGRID) [PMID 21900206]; ZNF579 (IntAct/BioGRID) [PMID 21900206]; ZNF775 (IntAct/BioGRID) [PMID 21900206]; ZPR1 (BioGRID) [PMID 22863883].
OSGEP is affected by divalent metal cation (IntAct) [PMID 14681455, 27903914, 31481669, 33547416, 34614169].
OSGEP is in a complex with CUL2 (CORUM) [PMID 22912744]; ELOB (CORUM) [PMID 22912744]; ELOC (CORUM) [PMID 22912744]; GON7 (IntAct) [PMID 14681455, 27903914, 31481669, 33547416, 34614169]; LAGE3 (IntAct/CORUM) [PMID 14681455, 22912744, 27903914, 31481669, 33547416, 34614169]; PRAME (CORUM) [PMID 22912744]; RBX1 (CORUM) [PMID 22912744]; TP53RK (IntAct/CORUM) [PMID 14681455, 22912744, 27903914, 31481669, 33547416, 34614169]; TPRKB (IntAct/CORUM) [PMID 14681455, 22912744, 27903914, 31481669, 33547416, 34614169].